Term: diarrhea
Species: Homo sapiens
Database: DISEASES (Jensen lab), knowledge channel; confidence from 1 to 5
Description: A gastrointestinal system disease described as the condition of having frequent loose or liquid bowel movements. Acute diarrhea is a common cause of death in developing countries and the second most common cause of infant deaths worldwide. The loss of fluids through diarrhea can cause severe dehydration which is one cause of death in diarrhea sufferers. Along with water, sufferers also lose dangerous amounts of important salts, electrolytes, and other nutrients. There are at least four types of diarrhea: secretory diarrhea, osmotic diarrhea, motility-related diarrhea, and inflammatory diarrhea.
Identifier: DOID:13250
Synonyms: diarrheas; diarrhoea
Parent terms: is a gastrointestinal system disease; is a Digestive Signs and Symptoms
Child terms with annotated genes: secretory diarrhea (1); congenital diarrhea (2)

Genes annotated directly (2):
- MYO5B (myosin VB): confidence 5, MedlinePlus
- STX3 (syntaxin 3): confidence 5, MedlinePlus

Further genes annotated to more specific terms (1):
FOXP3
